Organism: Homo sapiens
Source: Harmonizome dataset TargetScan Predicted Conserved microRNA Targets
Set type: microRNA
Association: target gene-microRNA associations predicted using conserved miRNA seed sequences
Measurement: association by computational motif search

Genes (17):
- FHL1 (four and a half LIM domains 1)
- CABP1 (calcium binding protein 1)
- C1QL4 (complement C1q like 4)
- RALGAPB (Ral GTPase activating protein non-catalytic subunit beta)
- PSKH1 (protein serine kinase H1)
- SLC16A9 (solute carrier family 16 member 9)
- CAMTA2 (calmodulin binding transcription activator 2)
- CD300LG (CD300 molecule like family member g)
- SF1 (splicing factor 1)
- PDSS2 (decaprenyl diphosphate synthase subunit 2)
- TINAGL1 (tubulointerstitial nephritis antigen like 1)
- SCRT1 (scratch family transcriptional repressor 1)
- RTN2 (reticulon 2)
- PDLIM2 (PDZ and LIM domain 2)
- GRIN1 (glutamate ionotropic receptor NMDA type subunit 1)
- MTDH (metadherin)
- ZNF282 (zinc finger protein 282)

Gene set: hsa-miR-566
microRNA 566. microRNAs (miRNAs) are short (20-24 nt) non-coding RNAs that are involved in post-transcriptional regulation of gene expression in multicellular organisms by affecting both the stability and translation of mRNAs. miRNAs are transcribed by RNA polymerase II as part of capped and polyadenylated primary transcripts (pri-miRNAs) that can be either protein-coding or non-coding. The primary transcript is cleaved by the Drosha ribonuclease III enzyme to produce an approximately 70-nt stem-loop precursor miRNA (pre-miRNA), which is further cleaved by the cytoplasmic Dicer ribonuclease to generate the mature miRNA and antisense miRNA star (miRNA*) products. The mature miRNA is incorporated into a RNA-induced silencing complex (RISC), which recognizes target mRNAs through imperfect base pairing with the miRNA and most commonly results in translational inhibition or destabilization of the target mRNA. The RefSeq represents the predicted microRNA stem-loop. [provided by RefSeq, Sep 2009] (NCBI Entrez Gene Database, 693151)
Link: http://www.targetscan.org/cgi-bin/targetscan/vert_70/targetscan.cgi?mirg=hsa-miR-566
